# abnormality of the superior cerebellar peduncle

Organism: Homo sapiens
Source: Harmonizome dataset HPO Gene-Disease Associations
Set type: phenotype
Association: gene-phenotype associations by mapping disease genes to disease phenotypes
Measurement: association by data aggregation

An anomaly of the superior cerebellar peduncle. (Human Phenotype Ontology, HP_0011932)

Genes (7):
CSPP1 AHI1 NPHP1 INPP5E TMEM216 TMEM67 CEP290

Link: http://compbio.charite.de/hpoweb/showterm?id=HP:0011932
